Disease: Postsurgical menopause
Species: Homo sapiens
Database: DisGeNET, all sources
UMLS: C0740421
Class: Disease or Syndrome

Score below 0.1, mostly text-mined (6):
- BRCA1 (BRCA1 DNA repair associated)
- BRCA2 (BRCA2 DNA repair associated)
- RUNX2 (RUNX family transcription factor 2)
- ESR1 (estrogen receptor 1)
- F5 (coagulation factor V)
- VDR (vitamin D receptor)
